# neural arch

Organism: Mus musculus
Source: TISSUES (Jensen lab), knowledge channel; confidence from 1 to 5
Aspect: BrendaTissueOBO

One of the cartilaginous structures surrounding the embryonic spinal cord, formed by the dorsal growth of the dorsolateral arcualia; it is the primordium of the vertebral arch.

Genes annotated directly: confidence 4, UniProtKB-RC (10):
- Bysl (bystin-like)
- Dixdc1 (DIX domain containing 1)
- Eif3d (eukaryotic translation initiation factor 3, subunit D)
- Mmgt1 (membrane magnesium transporter 1)
- Pdcd11 (programmed cell death 11)
- Pik3c2a (phosphatidylinositol-4-phosphate 3-kinase catalytic subunit type 2 alpha)
- Scg3 (secretogranin III)
- Sms (spermine synthase)
- St18 (suppression of tumorigenicity 18)
- Tmed10 (transmembrane p24 trafficking protein 10)

Identifier: BTO:0001763
Parent terms: part of embryo
